DisGeNET Gene-Phenotype Associations
Organism: Homo sapiens
Source: Harmonizome
Gene-phenotype associations sourced from curated repositories, GWAS catalogues, animal models and the scientific literature

## Severe Hydrocephalus
Genes: HYLS1, POMGNT2

## Mitochondrial Swelling
Genes: MYH14

## Sound Sensitivity
Genes: AUTS2

## Intermittent Ataxia
Genes: PDHA1, UROC1

## Lumbosacral Hirsutism
Genes: ARID1B

## Peripheral Thrombosis
Genes: JAK2, SH2B3, VHL

## Enlarged Cerebellum
An abnormally increased size of the cerebellum compared to other brain structures. (Human Phenotype Ontology, HP_0012081)
Genes: FGFR3, HRAS, PTEN

## Facial Features
Genes: DDX3X

## Cartilaginous Trachea
Genes: FGFR1, FGFR2

## Asymptomatic
Genes: WDR45

## Polyploidy
Genes: CHEK1, FZR1, H2AX, TP53

## Facial Telangiectasia
Telangiectases (small dilated blood vessels) located near the surface of the skin of the face. (Human Phenotype Ontology, HP_0007380)
Genes: ARX, ATRX, DAXX, SDHD, SLC29A3, WNT10A

## Skin Keratosis
Genes: FOXN1

## Coarse Features
Genes: MAP2K1, SOS1

## Generalized Pruritus
Genes: ATRX, CTLA4, MAGT1, PDCD1, TRPV1

## Mandibular Pain
An unpleasant sensation characterized by physical discomfort (such as pricking, throbbing, or aching) localized to the mandible. (Human Phenotype Ontology, HP_0200025)
Genes: CDC73, SCN9A

## Thyroid Hyperplasia
Hyperplasia of the thyroid gland. (Human Phenotype Ontology, HP_0008249)
Genes: TSHR

## Generalized Microdontia
Genes: LAMB3

## Vertex Headache
Genes: CSF3, GNRH1, IFNA2, IL6, OXT

## Infusion-Related Reaction
Genes: MT1E

## Opioid Overdose
Genes: CHPT1, DHDDS, IL4, MCOLN1, OPRM1, PNPLA6

## Frontal Balding
Absence of hair in the anterior midline and/or parietal areas. (Human Phenotype Ontology, HP_0002292)
Genes: CNBP, DMPK, NR3C1, WNT4

## Rectovestibular Fistula
Genes: PIGN

## Infant Irritability
Genes: PRL, SLC6A4

## Laryngeal Edema
An abnormal accumulation of fluid and swelling in the tissues of the larynx. (Human Phenotype Ontology, HP_0012027)
Genes: SERPING1

## Mild Splenomegaly
Genes: NEK4

## Unbearable Pain
Genes: IL3, IL6

## Recurrent Thrombophlebitis
Repeated episodes of inflammation of a vein associated with venous thrombosis (blood clot formation within the vein). (Human Phenotype Ontology, HP_0004419)
Genes: F13A1, F2, HABP2, MTHFR, SERPINC1

## Pleuritic Pain
Genes: CEL, PARP9, SLC27A5

## Bladder Symptoms
Genes: ESR2, FANCB, NGF, NME1-NME2, NME2

